Organism: Homo sapiens
Source: Harmonizome
Gene-disease associations sourced from curated repositories, GWAS catalogues, animal models and the scientific literature

Progressive Cone-Rod Dystrophy: ALMS1, GUCY2D, OPN1LW, OPN1MW, RANGAP1
Phlebitis And Thrombophlebitis: ATXN2, SH2B3
Stuttering: AP4E1, CNTNAP2, PDE5A
  An articulation disorder characterized by involuntary sound repetition and disruption or blocking of speech. (Human Disease Ontology, DOID_0060243)
Common Carotid Artery Thrombosis: ITGA2B, ITGB3, KLKB1, SERPIND1
Small Intestinal Lymphoma: CASP8AP2
Mucocele Of Gallbladder: LEP
Tumor Lysis Syndrome (Spontaneous): ALK
Upper Urinary Tract Infection: CCR5, CXCL8, CXCR1
Muscle Tension Dysphonia: MT1E
Prostatic Dysplasia: AR
Cardiac Valvular Dysplasia, X-Linked: FLNA, MFAP4
Chronic Eczema: AHR, ICAM1, IL17A, IL4
Gangliosidosis Gm2: GLB1, TMPPE
Bpes With Duane Retraction Syndrome: FOXL2
Glaucomatous Retinal Degeneration: CAST, DOCK3, GRIN2B, MAP3K5
Self-Induced Vomiting: BDNF, HTR1D, STMN1, TPH2
2,4-Dienoyl-Coa Reductase Deficiency: DECR1, NADK2
Abnormality Of The Ilium: DYM, PIGN
  An abnormality of the ilium, the largest and uppermost bone of the pelvis. (Human Phenotype Ontology, HP_0002867)
Intestinal Nematode Infection: MUC5AC
Perinatal Brain Damage: APOE, CASP3, OXTR
Smith Disease: TGFBR1
Persistent Asthma: LEP
Brain Thrombus: CD14, F3, PLAT, SERPINC1, VWF
Flexion Contracture Of Hip: COL6A1, FBN2, HLA-B, SELENON
Chronic Myelogenous Leukemia, Bcr/Abl Positive: ABL1, BCR
Urticaria Medicamentosa: TSLP
Ventricular Failure: ADRB1, ADRB2, NOS3
Pemphigus Vegetans: DSC2, DSC3, RNASE3, TGFA
Hyperphenylalaninemia: DNAJC12, PTS
  An increased concentration of L-phenylalanine in the blood. (Human Phenotype Ontology, HP_0004923)
Infantile Globoid Cell Leukodystrophy: GALC, PSAP

Collection: DisGeNET Gene-Disease Associations
